Inflammatory Bowel Diseases
Homo sapiens, Enrichr library PhenGenI Association 2021

Set type: genes mapped to variants associated with a trait
Resource: https://www.ncbi.nlm.nih.gov/gap/phegeni

Genes (463):
ACO2, ACTR1A, ADAD1, ADAM30, ADCY3, ADCY7, ADRA1B, AIMP1P2, AKAP11, ALDH7A1P4, ALPK1, ANKRD55, AQP12B, ARL2BPP4, ARPC2, ATG16L1, ATP2B2, ATP5MC1P6, ATP6V1G3, ATXN2, ATXN2L, AUH, BACH2, BANK1, BLTP1,
BOK-AS1, BRD2, BRD7, BRINP3, BSN, BTBD8, BTF3L4P3, C10orf55, C17orf67, CACNA1C, CACNB2, CAMK2A, CAMK2G, CARD9, CARINH, CASP3P1, CCDC190, CCDC85B, CCL2, CCL20, CCL7, CCND3, CCND3P1, CCRL2, CD226,
CD28, CD40, CD6, CDC27, CDC37, CDC42SE2, CDKAL1, CDKN2A-AS1, CDYL2, CEBPA, CEBPB, CELSR3, CEP76, CIBAR2, CIT, CLSTN2, CNTF, COX6B1P6, COX6CP2, CPEB4, CREM, CRTC3, CSF2RB, CSMD2, CTH,
CTXN3, CUL1, CUL2, CUX1, CXCL5, CXCR5, CYCSP42, CYLD, DAP, DAP3, DAPK1, DCDC1, DENND1B, DIRAS2, DLD, DNMT3B, DPH5, DUSP16, DUSP22, DUSP29, DUXAP2, EEF1A1P27, EEF1AKMT2, EIF2S2P3, EMSY,
EPHB4, EPO, EPS8L2, ERAP2, ERGIC1, ETS1, EXOC6, F5, FABP3P2, FADS2, FAM171B, FAM53B-AS1, FAP, FCAR, FCGR2A, FEN1, FERMT1, FGFR1OP2P1, FIBP, FLJ31356, FNDC1, FOS, FOSL2, FOXD1, FOXP1,
FOXQ1, FTO, FUCA2, FUT2, GALC, GALNTL6, GATD3, GCKR, GLYAT, GNA12, GOT1, GPBAR1, GPR18, GPR183, GPR35, GPR65, GRB7, GRID2IP, GSDMC, GTF3AP4, GYPC, HDAC7, HGFAC, HHEX, HLA-DQA1,
HLA-DQA2, HLA-DRB1, HMGB1P28, HMGB3P5, HNRNPA1P20, HNRNPA1P41, HNRNPA1P46, HNRNPA1P70, HORMAD2, HSD17B4, HUS1B, IBTKP1, IFIH1, IFNG, IFNGR2, IKZF1, IKZF3, IL10, IL12RB2, IL18R1, IL18RAP, IL23R, IL27, IL2RA, IL33R,
IMPG2, INAVA, INTS11, IPMK, IRF4, IRF5, IRF6, IRS2, ITGA4, ITGAL, ITGB8, ITLN1, ITLN2, JAK2, KCNH8, KCP, KIF3B, KIR3DL2, KLF3-AS1, KPNA7, KSR1, LACC1, LINC00332, LINC00347, LINC00520,
LINC00548, LINC00581, LINC00598, LINC00603, LINC00618, LINC00824, LINC00861, LINC00977, LINC01082, LINC01108, LINC01258, LINC01550, LINC01620, LINC02694, LINC02872, LINC02888, LITAF, LMX1A, LOC101927325, LOC101927897, LOC101928120, LOC101928923, LOC101928962, LOC285626, LPP,
LPXN, LRRC32, LRRC61, LRRK2, LSP1, LTBR, LTF, MAGOH3P, MAML2, MAP3K8, MIR1181, MIR1237, MIR1825, MIR3646, MIR3686, MIR3909, MIR3936HG, MIR3939, MIR4418, MIR4437, MIR4743, MIR4772, MIR6727, MIR6774, MPPED2,
MRPS17P5, MRPS33P2, MRPS35P3, MST1, MTCO3P1, MTND4P6, MUC19, NAT2, NCF4, NDFIP1, NFATC1, NIFKP1, NKD1, NKX2-3, NOD2, NOTCH1, NR5A2, NRIP1, NUDT15, NUPR1, NXPE1, OR2AT1P, OR2AT4, OR7E116P, OR7E91P,
OR7H2P, OSGIN2, OSMR, OTUD3, PARK7, PCSK5, PDE4A, PDGFB, PELI2, PGM1, PHACTR2, PHOX2B, PIGCP2, PITX1-AS1, PLA2G4A, PLA2R1, PLAU, PLCG2, PLCL1, PLEKHF1, PLPPR5, PLXNA2, PNKD, POP4, POP7,
PPBP, PPP5C, PRDM1, PRDX2P2, PRICKLE2, PRKCB, PRM1, PRM2, PRRC1, PRXL2B, PSD3, PTGER4, PTGIR, PTK2B, PTPN2, PTPRC, PTPRK, PUS10, PUSL1, PYGO2, RAD23BP1, RARRES2, RASGRF1, RASGRP1, RBFOX1,
RBPJ, RELA, REXO2, RFX6, RGS14, RGS4, RIOK3P1, RIT1, RIT2, RN7SKP10, RNA5SP249, RNA5SP426, RNA5SP438, RNA5SP87, RNASET2, RNF186, RNU4ATAC2P, ROR1, RORC, RPL10AP8, RPL11P2, RPL13P2, RPL18P7, RPL23AP12, RPL29P19,
RPL3, RPL30P13, RPL32P17, RPL35AP7, RPL35P3, RPL36AP25, RPL38P1, RPL6P17, RPL7AP18, RPS14P1, RPS15AP15, RPS21P8, RPS26P13, RPSAP64, RTEL1-TNFRSF6B, SAG, SATB2, SBNO2, SCARNA5, SEMA6D, SERPINB12, SH2B1, SH2B3, SHC1, SKAP2,
SLAIN2, SLC22A11, SLC22A23, SLC22A4, SLC25A38P1, SLC39A11, SLC39A12, SLC45A1, SLC7A10, SLC9A4, SLCO2B1, SMAD3, SMAD7, SMIM20, SMNDC1, SMURF1, SNN, SNORD43, SNRPGP8, SNX20, SNX7, SOD1P2, SOX5, SP140, SPDEF,
SPMIP7, SPRED2, ST7-OT3, STAT3, STAT4, STXBP4, SUFU, SULF2, SYK, SYN3, SYNGR1, SYT4, TAB2, TAGAP, TDRD15, TEC, TET2, TEX41, THADA, TM9SF4, TMBIM1, TMED10, TMEM117, TMEM174, TMTC2,
TNFAIP3, TNFRSF14, TNFRSF6B, TNFSF11, TNFSF15, TNFSF8, TOGARAM1, TOM1, TRAF3IP2, TRAF3IP2-AS1, TRG-GCC4-1, TRIB1, TRPS1, TRY-ATA1-1, TSPAN14, TUBD1, TWF1, TYK2, UBAC2, UBE2L3, UBE2V2, USP15, UST, VSX2, XTBD1P3,
YBX1P5, ZBTB40, ZFP36L1, ZGPAT, ZMIZ1, ZNF300, ZNF300P1, ZNF365, ZNF432, ZNF532, ZNF706, ZNF831, ZPBP2
